Organism: Homo sapiens
Source: Enrichr library PFOCR Pathways 2023
Set type: genes read from a pathway figure of a published paper
Resource: https://pfocr.wikipathways.org/

Genes (9):
- APCS (amyloid P component, serum)
- CCL1 (C-C motif chemokine ligand 1)
- CRP (C-reactive protein)
- CSF1 (colony stimulating factor 1)
- EDN1 (endothelin 1)
- FGA (fibrinogen alpha chain)
- IL18 (interleukin 18)
- THPO (thrombopoietin)
- VWF (von Willebrand factor)

Set: PMC2809500 F4
Study: PMC2809500
